Organism: Homo sapiens
Source: Gene Ontology annotations
Aspect: molecular function
Evidence codes: EXP inferred from experiment; IBA biological aspect of ancestor; IDA direct assay; IEA electronic annotation; IMP mutant phenotype; ISS sequence or structural similarity

Genes annotated directly (2):
- PCK2: enables, IDA PMID:28955899; EXP PMID:9657976; IEA; IBA
- PCK1: enables, EXP PMID:11851336; EXP PMID:24863970; IMP PMID:26971250; EXP PMID:28216384; 5 more

GO term: phosphoenolpyruvate carboxykinase (GTP) activity
Catalysis of the reaction: GTP + oxaloacetate = GDP + phosphoenolpyruvate + CO2.
Identifier: GO:0004613
Synonyms: phosphoenolpyruvate carboxylase (GTP)
Parent terms: is a phosphoenolpyruvate carboxykinase activity
